Organism: Homo sapiens
Source: SMPDB, Enrichment Map gene sets

Genes (8):
SLC25A22 GPT2 GLUD1 SLC2A2 GPT SLC1A4 SLC38A4 SLC2A4

Pathway: Glucose-Alanine Cycle
Identifier: SMP0000127
